GOBP_MYELOID_DENDRITIC_CELL_CHEMOTAXIS
Mus musculus, MSigDB 2026.2.Mm, GO biological process

myeloid dendritic cell chemotaxis

Exact source: GO:0002408

Members (7):
- Arhgef5 (Rho guanine nucleotide exchange factor 5)
- Ccl19 (C-C motif chemokine ligand 19)
- Ccl21a (C-C motif chemokine ligand 21 (serine))
- Ccl21b (C-C motif chemokine ligand 21B (leucine))
- Ccr7 (C-C motif chemokine receptor 7)
- Retnlg (resistin like gamma)
- Spi1 (Spi-1 proto-oncogene)
